# COVID19-Nsp9 protein host PPI from Krogan

Organism: Homo sapiens
Source: Enrichr library COVID-19 Related Gene Sets 2021
Set type: gene sets from coronavirus studies: infection signatures, host interactors and screen hits
Resource: https://maayanlab.cloud/covid19/

Genes (16):
FBLN5, ZNF503, GTF2F2, NUP62, FBN1, SPART, DCAF7, NUP88, NUP54, NUP214, NEK9, EIF4H, FBN2, MAT2B, NUP58, MIB1
